Organism: Homo sapiens
Source: miEAA, miRTarBase mature

microRNAs (5):
- hsa-miR-15b-5p
- hsa-miR-26b-5p
- hsa-miR-375-3p
- hsa-miR-6075
- hsa-miR-6872-3p

microRNA set: CHPF
